Organism: Mus musculus
Source: MSigDB 2026.2.Mm, GO molecular function

Members (47):
Alkbh1 Alkbh2 Alkbh3 Alkbh4 Alkbh5 Alkbh7 Cyp1a1 Cyp1a2 Cyp3a11 Cyp3a16 Cyp3a41a Cyp3a44 Cyp51 Fto Hr Jmjd1c Jmjd6 Kdm1a Kdm1b Kdm2a Kdm2b Kdm3a Kdm3b Kdm4a Kdm4b
Kdm4c Kdm4d Kdm5a Kdm5b Kdm5c Kdm5d Kdm6a Kdm6b Kdm7a Kdm8 Mettl3 Mettl4 Mmachc Phf2 Phf8 Rad23a Rad23b Riox1 Riox2 Rsbn1 Rsbn1l Uty

Set: GOMF_DEMETHYLASE_ACTIVITY
demethylase activity
Exact source: GO:0032451
